Set: ESR1
Species: Homo sapiens
Database: Harmonizome dataset ENCODE Transcription Factor Targets
Description: estrogen receptor 1. This gene encodes an estrogen receptor, a ligand-activated transcription factor composed of several domains important for hormone binding, DNA binding, and activation of transcription. The protein localizes to the nucleus where it may form a homodimer or a heterodimer with estrogen receptor 2. Estrogen and its receptors are essential for sexual development and reproductive function, but also play a role in other tissues such as bone. Estrogen receptors are also involved in pathological processes including breast cancer, endometrial cancer, and osteoporosis. Alternative promoter usage and alternative splicing result in dozens of transcript variants, but the full-length nature of many of these variants has not been determined. [provided by RefSeq, Mar 2014] (NCBI Entrez Gene Database, 2099)
Link: http://www.ncbi.nlm.nih.gov/gene/2099
Set type: transcription factor
Association: target gene-transcription factor associations by binding of transcription factor near transcription start site of gene
Measurement: transcription factor DNA-binding by ChIP-seq

Genes (1791):
MAFA, LYPLAL1, SIK1, PPM1J, PDE7A, MIR4505, TMEM11, MIR24-1, TUBB2B, ZNF669, OTUD1, MTG1, MIR3936HG, AGR2, LINC00511, TMEM205, WTIP, CANT1, CAPN15, CEBPE, LOC100130417, HNRNPH3, ZNF474, UPK3B, CLEC16A,
ADAMTSL5, OLR1, LAMB3, MIR3926-2, HMGXB3, B3GALT4, GTF2F1, GGA1, TINF2, MIR196B, KCNC4, COL14A1, LOC100506469, CIC, MIR27A, ANKRD1, KRT8, RDH13, CAPN8, HOGA1, CCNO, SCP2, CHD9, CEP63, NRCAM,
LRSAM1, MXD3, MIR149, GNPNAT1, LINC03122, PANK4, MIR4513, LOXL4, PRDX6, KRTAP2-2, NCMAP, MUM1, ZBED1, ECI1, MARCHF5, SNORD60, MTDH, WWTR1-AS1, NEK6, SPTBN5, ALDH3A2, MIR23A, SFN, ZC2HC1C, DNAJA2,
KCNF1, LRTOMT, FNDC11, USP5, ESRP2, ETNK2, SPPL2A, SLPI, CDH2, B3GNT3, MIR4738, MEF2A, CENPT, LOC400548, DDO, GADD45GIP1, STAU1, TMEM61, LGI1, NHLRC4, LATS1, PRPS1, PARL, B4GALT5, CCN2,
CFD, MCRIP2, KLF6, ECH1, P2RX7, ARID5A, ZNF567, TIGD6, TPM1, SEMA3B, RBBP8NL, INTS5, RPL8, SGCA, ID4, MALL, COPS7B, MIR3687-1, ANXA6, GPKOW, VPS9D1, LOC100128361, MELTF-AS1, CABIN1, RPRM,
MIR190B, CHURC1, SETD2, CSTB, KLF9, SDK2, ZNF629, QSOX1, SLC25A30, EIF4B, CIAO2B, MED13L, IQCN, FYB2, TOR2A, RNF157, MCTS2, DNAJC5B, COX4I1, YPEL2, SYNJ2, FAT2, LOC730102, WIPI1, MYZAP,
TIPARP-AS1, RHOV, ANKRD2, PWWP2B, MT2A, MAB21L4, ABCA3, RASEF, STK25, AANAT, TLN2, RNH1, SERBP1, COL9A2, ARFRP1, RASA3, VCAN, PLEKHD1, LOC389033, PLEKHA2, TMBIM6, SULT1C2, TBC1D1, FOXN1, CLDN25,
PDCD10, SLC7A5P1, TMEM186, AAK1, C5AR2, CTDSP1, FFAR4, CYTH3, SEPTIN8, SGO1, TPCN1, RGPD6, LOC284344, SLC26A1, HMBOX1, TNFRSF12A, MOB2, TCFL5, SNORA52, MIR1227, MIR550B2, LOC100130264, DMRT2, USP2, SLC17A9,
RARA, FOXK1, PI16, NRP1, VPS11, NOP14, LOX, IFT81, TSNAXIP1, PP14571, NUBP2, CDCA3, ZSCAN22, AGR3, MS4A7, ATP8B2, CHST15, PLXNB2, ZNF22, LINC00596, RAB40C, ALDH18A1, NECAB3, DHCR24, SPIB,
LRRC8B, NMRAL1, TINAGL1, UBP1, P4HA2, SPIRE2, CNOT11, PNPLA2, TLL2, GALNT7, ALKBH4, ALMS1P1, LYRM1, EDN1, PIKFYVE, POLR1G, LTBR, ACER2, SNORA71E, H4C2, C1orf159, PORCN, RALY, RNF144B, NTHL1,
PRCC, EPS8L2, DDAH1, UGT2B15, MYOT, LINC01559, PPRC1, JUND, TPBG, GTF2IRD1, DKKL1, TBXA2R, PDZD4, ERBB2, DOP1A, ZGPAT, S100A10, DCUN1D3, OR2F2, PPP1R12C, LY6E-DT, CIMAP1A, SSR3, EEIG1, MIR567,
MIR23AHG, SHMT1, ERN1, ITGB6, KIF21A, GUCA2A, PHACTR1, PA2G4, MIR550A3, EIF4E2, PDCD6IP, UBE2I, ATG4D, TNS2, HIVEP2, LINC01555, RHOF, BLVRB, FUT4, KRT4, DTWD1, SNX9, UBE2F, TTC33, MIGA1,
REX1BD, CENPV, MIR4715, SEC31A, EEF2KMT, LOC286190, BRI3BP, ZBTB7B, SH3BGR, MIR3622B, FBXL19, PCYT2, KRTAP10-4, STS, TST, NAT14, ACVR1C, ANAPC13, ECEL1P2, TTC39B, PRMT2IP, PCM1, ZNG1A, KCNE3, ZNF581,
RGL2, MUC5B, LOC100130238, TRMT2A, EPHB2, SUMO3, MICOS10, BLNK, NCOA4, HSD17B1, TJP1, SUGP1, UBE2O, MIR4469, DBR1, CHRNE, ARFGEF3, REEP4, MIR3653, SPNS1, VPS35, GPT, TMEM273, LYSMD1, CD55,
PRDM10-DT, ATG16L1, FAM227B, TRPM7, ITPR1, ZBTB47, TEAD2, SF3A2, AQP5, AARS2, C1orf216, CGN, MISP, SNORA11C, CFAP90, QSOX2, ITGB2, CDCA7, NDUFS3, SUGT1P3, CTDP1, SLC43A2, ZNG1B, RNF223, SGK3,
KRTAP3-1, RFX4, ECSIT, RAB18, C1orf122, RPLP2, PRKAG2, TCF7L1, SLC33A2, IL40, ALS2CL, ATF1, IL20, MXRA5, CTSD, KAT6B, CARINH, ZNF37A, TYW2, NNT, PRUNE1, CAP2, SEC14L1, LSM14A, ADK,
RBP5, KAT2A, AHNAK, MIER1, KALRN, RPS6KL1, SYT12, USP40, FEM1A, ZNF621, LOC100507217, EPCAM, KCTD6, RPL12, KRTAP3-2, CCL28, LRRC10B, MPC1, PAXX, ANXA11, FLJ45079, LARS2, STAT5B, ZNF276, ENO1,
PMM2, SLC7A1, GAL3ST3, GAL3ST2, BCL6, RAB26, URB1, ZBTB37, JPH2, KLK13, LOC652276, GCN1, MS4A8, IL17RB, SLC10A3, IL19, EXD3, CD9, CCND1, NUDT14, ST8SIA6, UCKL1-AS1, ENTPD5, TMEM144, AFAP1,
ADARB1, FCGBP, KCNJ1, TMEM184A, G0S2, SERTAD2, PRR34, EHBP1L1, FLJ40194, SKA1, SLC9A8, CENPBD1P, CELF1, ZNF583, LARP4, ANXA1, ANKRD12, ARHGEF37, MIR7-3HG, KCNH8, IFRD2, YDJC, ABHD16B, ELP3, CCDC34,
KIAA0087, LOC100506023, ARHGAP45, PRKCD, MIR589, SPON1, NTAN1, LDB1, CAPN9, OLFML2A, YIPF1, FUNDC1, DDX47, SURF4, PKP2, TNNI2, RAD23B, TBL1XR1, ARID3A, ALPI, RFESD, JAZF1, HOXB4, RHOC, IFRD1,
SPATA2, PTGR1, GDA, NYX, FAM20C, NAT8, VEPH1, EVI2A, QTRT2, ANGPTL4, HDAC7, ZMAT3, BICD2, ABCC5, SNAI1, SEH1L, LOC100130691, GPSM1, LOC100128531, SYNE4, EMP1, HEATR6, MIR326, CETN3, PGLYRP2,
TBX6, MIRLET7BHG, KRT13, SULT2B1, TMSB4X, LOC151484, FBXO4, FREM2, WNK1, TIMCC, PADI3, TUBA1A, PLS1, CNDP2, LONRF2, GPR83, TBKBP1, PCDH1, ALDH3B1, ITPK1, DIP2C, ZSWIM6, MYBPC2, GSTZ1, MIR24-2,
PA2G4P4, LINC00574, TRPC4AP, VWA3B, ABCG1, ISYNA1, ZNF280D, RPL18A, TDRD5, DECR1, GRHL1, NCALD, ARFGEF2, TDRD9, CCDC159, CALM2, CDH18, C18orf63, TNFSF15, MYLIP, BMF, HSD11B1L, PGAP3, PHF13, ZBTB5,
AZI2, SLC11A2, MIR30A, SKIL, MACIR, MACC1, MSMB, PFDN2, TRAPPC2L, EYA4, ARHGEF19, MAP2K7, VIPR1, SPATA31G1, LRRC58, VPS37C, CPXM1, WDR87, DGAT1, TMED4, NRP2, ZCCHC7, EMC8, OCA2, HOXB7,
IFT20, UQCRBP1, ESPN, MGP, ARL14, TMPRSS4, MIR4654, TSC2, APRT, GBE1, KRT23, BTBD18, SCRIB, NOTUM, LZTS3, TGFA, BCAP29, APBA2, LINC00336, H1-10-AS1, DNMBP, MYOF, ZNF346, BHLHE40, DIAPH3,
BOLA1, DDAH2, CCDC9B, MALSU1, ABCC11, BRWD1-AS1, GGT1, EPC2, MINDY1, MIR623, NWD1, CA12, MAT1A, NADSYN1, NRARP, SRI, DIRC1, GEMIN7, NAB2, MYOG, ENG, METTL26, MID1, MMRN2, TRIAP1,
RALGAPA2, NECTIN2, BCL3, GCHFR, KCNJ5, S100A11, CCN5, CABLES2, ANKRD30BL, ASB13, ABCA17P, UBE2D1, HAUS8, GOLGA4, TYMP, ZMYND11, FAM169BP, EBAG9, SNORD125, FSTL3, CXXC5, CES2, P2RX6P, RBBP7, CDCA7L,
PTGDS, MIR554, COL12A1, GPRIN1, GBP5, MIR3155B, FUT3, HBA2, ACBD5, SNHG11, HMGA1P7, LOC283332, KRT73, BRD3, MIR4446, SPRY2, NDC1, KLF15, NDUFV2, FGF18, PDZK1, ZNF605, DDX23, LOC728392, MIR4734,
INTS10, GYPC, MIR4530, PXK, KCTD15, SYNDIG1, NRDE2, ARHGEF38, SNORA50C, CLASP2, STC2, C9orf152, CAND1, PLCB1, PLEKHH3, ELOVL2, SLC6A12, MIR4519, UPF1, ANXA3, TRMT6, EPS8L1, TIAM2, GNAS, CARD10,
SPATA2L, DSN1, LCN12, SLC6A13, TPRG1, MIR4258, C14orf132, CDK18, KLC1, CLTB, CAPN2, VNN2, GCNT2, NR1I3, TSPAN14, RNF19A, TMEM37, KEAP1, SPTBN4, ADCY10, TMEM178A, HAVCR2, BICC1, LINC01553, OLFML3,
TXNIP, PTK6, MIR365B, E2F2, SCGB2A1, SLEAR, NBPF1, OR5AP2, GATC, PPP1R14A, WDR59, MIR4478, CAPS, MAPK9, SEMA3C, RRN3P3, TLR6, KLRC2, SAMD9, LAMC1, ADGRG1, DHRSX, NPRL2, GPRC5C, GASK1A,
ARHGAP32, MFSD12, SSTR2, MRPL24, MAU2, CMTM2, SNORD76, BMS1, ZNF749, LARGE2, PCYT1A, THBS1, AOC3, GNB1L, LINC03042, FGF9, APLF, PRSS27, TOMM40, TMEM147, PLEKHJ1, SLC22A5, MYEOV, LYRM9, LAMA5,
LINC03040, MIR3926-1, PALMD, GLCCI1, TFE3, TRIM38, CCL15, KLHDC7A, RNU11, GNPTG, SMCR5, KCTD18, PHGR1, MIR4725, CDC14A, NEFH, MYL6B, CYP1B1, SSR4P1, RRAS, FRRS1, BIRC5, METRNL, PIM3, WARS1,
SYT5, WDR62, ENAH, PLCE1, MYO9B, ZFP28, CCDC74B, MIR550A2, METAP1D, FKBP4, ALDH3B2, SLC34A2, MCF2L-AS1, GPR108, BTBD19, MIR548J, TMEM105, PLAT, GPT2, SCD, MT1B, KRTAP4-7, DCAF6, ABCD1, PDF,
PLEC, TNRC18, CIPC, CCNP, TSSC4, COX7C, PHACTR4, RARRES2, CRYGC, GGT6, KCNIP4, NMT1, XYLB, ZNF532, THAP8, DDX3X, MIR4472-2, RGS10, UBQLN4, ST3GAL2, POLI, CCDC191, ZNG1F, LRP5L, LRRC15,
C1QTNF3, MIR1250, NSUN3, PIPOX, MLXIPL, LRATD2, MUC1, DAP3, PLS3, MPC2, FUT8, ARFGEF1, ICOSLG, EHD1, TIPARP, FAM25C, JAZF1-AS1, LINC02167, FGF22, CT62, PKP1, PLEKHG3, KLHL33, RALGPS2, HCN2,
ACOT9, MIR4761, TRIM2, MIR3155A, RAD54L, SNORD104, SCNN1A, KRTAP4-8, SFMBT1, LPCAT3, MIEF2, ABAT, LINC00862, NIT1, CYB5D1, DHX8, GCNT1, MIR4252, ZFYVE28, GSK3A, NOXA1, ZNF44, KLHDC8A, YRDC, PTTG1IP,
MAMSTR, HUWE1, SLC25A1, PRSS37, IPPK, C22orf39, OPHN1, LINC00173, ST6GALNAC2, SLC66A1LP, TRAF7, ANKRD40, LRRC31, ANKRD62P1-PARP4P3, LINC02897, FAM81A, BATF, TJP3, PIGP, KRTAP2-1, IP6K3, CYP2R1, PMEPA1, HPN, GAA,
INTS9, MIR196A2, CHPT1, CCDC146, C6orf132, SNTB1, MARVELD2, FBP1, FBXL16, GTPBP2, GSPT1, CASP7, CSRP3, ACSF3, HOXB5, BCAM, ALDH3A1, GCLM, TP53INP2, HES2, STPG1, SNORD54, VPS37D, SLC29A1, LCN2,
KCNK6, TRIP10, SYT8, MIR4261, DCAF10, ZNF565, RGL3, ENTPD8, SULT1A2, PRR15L, CAVIN2, MIR3614, AKAP8, HOXA7, GAPDH, SRMS, BBOF1, RAPGEF5, POMT2, PGCKA1, TBCA, MIR3622A, UGT2B17, STX4, EMC10,
TUBA8, CTBP2, KCTD11, LDB3, RSPH4A, RPS20, LRWD1, CATIP, EIF2B5, SLC39A10, FLCN, AFG3L1P, ZNF366, ATP13A2, BSG, ANXA2, TMT1B, NT5C2, FBLN1, KLF13, GSC2, MS4A15, TFAP2C, CPT1B, CPA4,
SFXN2, EIF3A, DCBLD1, SLC25A24, RANBP10, GPR137, RAP2A, NPR3, BFSP1, LOC284865, NOMO3, BCR, SH3RF2, GAS2L1, AGPAT2, TCIRG1, LINC02870, CHURC1-FNTB, WNT10A, TTC4, WWC2, LPIN1, ZNF443, ADAMTS8, BAZ2B,
RND3, MIR4429, NOAZFP, FAHD1, KLRC3, SRCAP, ZNF485, MIR4698, HEBP2, E2F8, GYPA, PKD2L2, PGS1, MAP3K8, CILP, ORC6, NEURL3, EEA1, RBL2, CRPPA, STRBP, NFKBIA, KCNK15, CXCL17, ADHFE1,
MIR4674, XPO7, APOA1, MDM2, STXBP2, RGS4, COLEC12, MIDEAS, PARVA, IER3, TRIM47, NR4A3, CLUH, FBXL3, PRKACA, CRKL, IL6ST, ANXA9, NAALADL2, NIPSNAP2, CIB4, OVOL2, ZNF786, TSR3, NOC4L,
RTKN, TES, NUAK1, LY6E, MN1, LDLRAD3, MLPH, AMZ1, MIR663A, IL15, LTBP3, DOK2, FUNDC2, COQ2, NUTF2, PBLD, NRAP, RBMS3, EXO5, FTCDNL1, RDX, ENGASE, NAIP, HSD17B4, LMCD1,
LOC730668, TFF1, SLC7A6, ACKR2, PNRC2, NOTCH1, SCNM1, MLLT6, PRR18, SLC7A5P2, GRINA, TP53I3, AP3M1, PSEN2, GPR153, EVI5, SLFN5, LOC100506746, ABCB8, PUM1, RTL10, SPC24, ZNF644, TASOR2, ID1,
SHARPIN, TANK, PPP4C, CMPK1, MIOS, PPP1R13L, LITAF, ZBTB40, TMPRSS13, ENO1-AS1, SUPT3H, HSPB9, ZNF812P, ACAD8, NUMA1, UTP3, LINC03033, BANP, ARRB1, HR, ZNG1E, MAF1, ABHD11, UBE3D, SACK1B,
CHMP4B, APPL1, CST6, ASS1, ARL3, D2HGDH, ARRDC1, ST8SIA4, MIR4774, HES1, SRD5A3, TXNRD1, MEOX1, MFGE8, ORMDL3, GPR39, TMEM215, MPST, PTGR2, NBR1, ATP10A, CFAP206, PLEKHH1, NRG4, C1QTNF6,
PGAP4, DOK7, ATP1A1, GREB1, DTD2, SNORD75, NOP14-AS1, CLCF1, SPATA13, RPL29, WFDC2, BPESC1, AKNA, TPD52L1, LETM1, CD46, NOMO2, ZBTB48, TMEM121B, OLIG1, TAS1R3, OR13C2, PDE6B, IKBKG, NFKB1,
GATB, SNORA11B, MIR3193, DRC10, CSDE1, RIPK4, MSMO1, PXT1, PGPEP1, C7orf57, TPRA1, MIR27B, HSPB8, KANK2, BAIAP2L1, RTF2, SNORD1B, MICAL2, KDM4B, PDLIM1, IGFN1, TLE1, MIR4633, RHEX, NPAS4,
PISD, ARHGAP23, HAGH, TRIM14, ELF3, ZNF140, TMEM140, NXNL2, SLC45A4, NEGR1, POLRMT, MIR3158-2, NUDT16L2P, GDPD1, TNC, ANTKMT, SCGB1D2, CDK12, MIR4440, IQCE, LHCGR, AKAP1, FBXW11, MAT2A, MB,
ZNF641, CP, PLEKHA1, DNAI4, HUS1, CBLC, TNFAIP1, RERG, H3-3A, SF3B2, FGF19, MIR4488, E4F1, BNC2, CYB561, HSPB1, SLC25A10, LMX1B, SLC49A3, MICOS13, DDX51, WWP1, NCCRP1, NRIP1, LCN8,
ZG16B, EEF2K, MIR3188, KLF10, GLI3, THNSL1, DDIT4, ZNF787, SLC37A3, CISD3, ACTN1, ZNF302, DUSP6, UNC93A, ZNF491, RSPH14, STX19, C1QL1, HYCC1, SIRT5, CYB561D2, LCA5L, PCBD2, ETFDH, TNFRSF18,
IL27, WDR89, PLA2G6, FBXL19-AS1, BNC1, ZNG1C, MAN2C1, RAB5C, FKBP10, CCDC88C, SEPTIN9, SNORD1A, ERRFI1, SPMIP3, WWC2-AS2, DUSP23, RHOBTB3, CYP51A1, STKLD1, FAM3B, PPM1M, MRPS26, IGFBP2, SRSF3, PERP,
KLRF2, KBTBD6, CASP4, LMBR1, RANGAP1, LINC00208, CD82, DSCAM-AS1, CLPSL1, TBC1D26, SLC4A2, CLPSL2, MUC2, SERPINA6, CPEB3, VPS26C, LUC7L, SPSB3, LINC00111, MAP6D1, SYNGR4, FBXO48, CALCOCO1, SUSD2, ZFAT,
TACSTD2, ZSCAN31, WDR26, CLP1, MYL6, NAP1L4, ARHGAP35, DKFZP434A062, ZNF133, RGS8, FMN1, BAD, CXorf38, NBN, SYT17, BTG4, PERM1, SIPA1L3, HES3, UCA1, USP36, ZNF598, TARBP2, ZNF436-AS1, TAX1BP1,
NDST1, PRL, H3-4, ANKRD40CL, MIEN1, LINC00482, ESD, CYP2B6, HHIP, LOC645513, FAM25G, SNHG20, PNKD, BOC, PTP4A2, AP2M1, ZNF335, VWA2, AIFM2, SUMO1P3, HERC5, CKS1B, MYO10, PEMT, TECPR1,
TRAPPC3, MIR3074, VPS13D, QPRT, SLC47A2, IVL, IL24, LRG1, CERS1, ERI3, FABP3, CSRNP2, PPL, EDN2, DCAKD, BOP1, CPM, PTPN13, SCAMP4, LRP6, MED4, CCDC33, B3GNT6, SLC44A1, SETD6,
MNT, SH2B3, JAK1, FZD5, SCAF1, CLDN16, USPL1, LOC100630918, ZNF441, SMG7, LAMTOR2, ZKSCAN2, MFSD2A, CRTC1, CDS1, ZNF513, ENTPD3-AS1, ME3, RDM1, MAPK13, TNNC1, IL1R2, LPIN2, CLDN4, EGOT,
CYP1A1, CHDH, TIMM13, SP1, GAMT, KRTAP4-9, SGMS2, ZNF436, SNORD74, FER1L6-AS1, H1-10, AAMP, TNS3, B3GALNT2, SLIT3, CKB, TBC1D30, CITED2, TPPP, SMG7-AS1, POGK, ZIC2, CYFIP2, DSTN, SLC25A42,
NAT8B, PGR, ROBO3, ADAT3, ITGB8, NEDD9, ZBBX, RPGRIP1L, ACP6, MIR7-3, DACT2, CEP135, CRIP2, ZNF251, DHFR2, KRT18, CDK17, PEDS1-UBE2V1, GDF1, SWT1, SYDE2, UBE2F-SCLY, PIP, KBTBD4, LOC399715,
HSF1, MIR3158-1, PRSS22, TCAP, PHF12, KLHL21, ROBO1, FKBP14, RFX2, LRRC17, PARP4, KRT80, RFPL1S, MIR135B, PHF23, ABCA12, MOB1A, AMOTL2, MTMR4, NUDT3, SERPINA1, DCLK2, NAA38, TTC3, GALNS,
GIPC1, SIAH2, CCDC57, BCAP31, CLSTN3, RABL6, MIR2117, ARPC1B, FBXO34, YY1AP1, PMAIP1, ZNF799, MCM8, MALAT1, ELANE, GUCA2B, PLIN5, ZNF599, MAGEA11, MAST2, FAM25A, ZNF592, RANBP17, GAS6, CUEDC1,
UCKL1, ZNF185, TAGLN2, PLEKHA8, EFCAB14, TIGD1, ANKS6, PLAC1, ALPP, MIR4692, LRFN3, RCOR3, TTC39C, MCAT, SNX14, LOC100129931, LINC00235, ADGRF1, UNK, KCNA2, ZNF571, HMOX2, CRYAA, AHDC1, EPN3,
TP53I11, ZFAND4, STRADB, ENKUR, SHTN1, LRRC52, KCNQ5, ARHGAP40, PDCL3, CLN8, SNCG, FTO, MIB2, GNMT, NUCB1, LASP1, NDUFC1, TEX19, BTBD17, MAD2L1BP, ZNF146, LOC440028, ZNF552, MICOS10-NBL1, IER5L,
ZNF579, TULP2, SIDT2, LPAR1, SMPD3, TBX2, PPP2R1A, C14orf180, FBXW4P1, LHX4, MCF2L, SCARNA16, AHNAK2, URB1-DT, ULK4, PPT1, SLCO4A1, C4orf46, HOMER2, USP42, AKR1D1, GRK4, RHOD, SLC25A36, KRTAP1-5,
ZC3H15, TRAK2, DNAL4, EHD4, PLA1A, RAPGEF3, PATJ, SLC46A2, MYB, PTMA, CACHD1, INPP5F, PLD1, HOXC10, MIR550A1, CLDND1, ZNRF1, GAS5, HES4, DERL1, DCUN1D5, SLITRK4, OBP2B, RIGI, CADPS2,
PKM, LOC100130880, ZNF823, SLC7A5, STARD8, PABPC1, MCEE, MANEAL, THYN1, MPHOSPH10, UNC13D, SERPINI1, LOC100131496, NAA15, C15orf62, MTSS2, CAPN10, MIR4681, SLC25A25, NMRAL2P, PNMT, ITSN2, C3orf85, ZBTB41, GSN,
TMEM143, SLC38A9, PPP4R1, NEAT1, FLNA, GABARAP, BCAS1, MIR3648-1, GRHL3, WDR25, PXMP4, H3P6, C11orf52, EQTN, CASTOR1, FAM86EP, TMEM120A, ASB1, IKZF2, TPD52L2, UBE2R2, DHRS3, ZNF3, CDH1, CFAP45,
TMEM150A, AGPS, TPM3, LOC100132146, MAP3K12, MIR23B, LOC100129534, MYO18A, NOMO1, DAPK2, CRTC2, SACK1E, RANBP1, TRMT1L, RBM6, SLC35F6, MIR661, ZNF22-AS1, MIR4669, CELSR1, GNB4, NT5DC3, AK3, FADD, GARIN5A,
PRDM10, PTPRO, GSE1, LINC00273, NR2F6, SLC25A45, ZNF341, ART4, LOC727710, KCTD20, PRR35, POU2F3, MIR3148, GSTP1, PEDS1, KMT2D, CKS2, RASGEF1B, USP31, MTHFD1L, CATSPER3, RAVER1, JDP2, ZBTB7A, ZNF281,
SLC4A7, SNX19, RNF224, GCOM1, NIPAL3, FOXS1, INPP5A, CACTIN-AS1, SHC1, CDK5, MIR550B1, PTPRF, MIR4729, AFF1, VPS33A, SSPN
